Organism: Rattus norvegicus
Source: Gene Ontology annotations
Aspect: molecular function
Evidence codes: IBA biological aspect of ancestor; IDA direct assay; IEA electronic annotation; ISO sequence orthology

Genes annotated directly (18):
- Taf5 (TATA-box binding protein associated factor 5): contributes to, IBA; IEA; ISO | enables, ISO
- Taf10 (TATA-box binding protein associated factor 10): contributes to, ISO | enables, ISO
- Gtf2e1: enables, IEA; ISO
- Tbp (TATA box binding protein): contributes to, IDA PMID:7980586 | enables, ISO
- Tbpl2 (TATA box binding protein-like 2): enables, IBA
- Brf2: enables, IBA
- Taf6l (TATA-box binding protein associated factor 6 like): enables, IEA
- Taf6 (TATA-box binding protein associated factor 6): contributes to, IBA; IEA; ISO | enables, IEA; ISO
- Prrx1 (paired related homeobox 1): enables, IEA; ISO
- Taf4 (TATA-box binding protein associated factor 4): contributes to, IBA; IEA; ISO
- Taf7 (TATA-box binding protein associated factor 7): contributes to, IEA; ISO | enables, ISO
- Taf1 (TATA-box binding protein associated factor 1): enables, IEA; IBA; ISO
- Taf12 (TATA-box binding protein associated factor 12): contributes to, IEA; ISO
- Snapc4 (small nuclear RNA activating complex, polypeptide 4): enables, IEA; ISO
- ENSRNOG00000064241: enables, IBA
- Gtf2f2: enables, IDA PMID:1429731; IDA PMID:7929273
- Ccnh (cyclin H): contributes to, ISO
- Snapc2 (small nuclear RNA activating complex, polypeptide 2): enables, IEA

Genes annotated directly: enables, ISO (4):
Prrx2 Gtf2h4 Gtf2a1 Tbpl1

Genes annotated directly: enables, IBA; ISO (4):
- Dr1 (down-regulator of transcription 1)
- Gtf2a2
- Gtf2h2
- Gtf2h3

Genes annotated directly: contributes to, IBA (7):
Taf9b Slc25a2 Taf9 Taf11l1 Taf7l Taf2 Taf11

Genes annotated directly: enables, IBA; IEA; ISO (4):
- Drap1 (Dr1 associated protein 1)
- Gtf2b
- Gtf2e2
- Gtf2f1

GO term: RNA polymerase II general transcription initiation factor activity
A general transcription initiation factor activity that contributes to transcription start site selection and transcription initiation of genes transcribed by RNA polymerase II. The general transcription factors for RNA polymerase II include TFIIB, TFIID, TFIIE, TFIIF, TFIIH and TATA-binding protein (TBP). In most species, RNA polymerase II transcribes all messenger RNAs (mRNAs), most untranslated regulatory RNAs, the majority of the snoRNAs, four of the five snRNAs (U1, U2, U4, and U5), and other small noncoding RNAs. For some small RNAs there is variability between species as to whether it is transcribed by RNA polymerase II or RNA polymerase III. However there are also rare exceptions, such as Trypanosoma brucei, where RNA polymerase I transcribes certain mRNAs in addition to its normal role in rRNA transcription.
Identifier: GO:0016251
Synonyms: basal RNA polymerase II transcription factor activity; general RNA polymerase II transcription factor activity; GTF2 activity
Parent terms: is a general transcription initiation factor activity
